mannose metabolic process
Candidozyma auris, Gene Ontology annotations

The chemical reactions and pathways involving mannose, the aldohexose manno-hexose, the C-2 epimer of glucose. The D-(+)-form is widely distributed in mannans and hemicelluloses and is of major importance in the core oligosaccharide of N-linked oligosaccharides of glycoproteins.

Identifier: GO:0006013
Synonyms: mannose metabolism
Parent terms: is a hexose metabolic process
Child terms with annotated genes: mannose biosynthetic process (3)
Aspect: biological process
Evidence codes: IEA electronic annotation

Genes annotated directly (2):
- B9J08_001383: acts upstream of or within, IEA
- CJI97_001221: acts upstream of or within, IEA

Further genes annotated to more specific terms (3):
CJI97_002654, PMR1, VAN1
